Organism: Homo sapiens
Source: Human Phenotype Ontology gene annotations

Genes with this phenotype in their diseases (1):
- GDF5 (growth differentiation factor 5): brachydactyly type C (OMIM:113100, frequent)

Phenotype: Triangular shaped proximal phalanx of the 2nd finger
Triangular shaped proximal phalanx of the 2nd finger. A triangular or so called delta shaped phalanx is a typical result after a bracket epiphysis of the affected phalanx.
Identifier: HP:0009587
Synonyms: Triangular proximal index finger phalanx; Triangular shaped innermost bone of index finger
Parent terms: is a Abnormality of the proximal phalanx of the 2nd finger; is a Triangular shaped phalanges of the 2nd finger; is a Triangular shaped proximal phalanges of the hand
